Ribosomal Large Subunit Binding (GO:0043023)
Homo sapiens, Enrichr library GO Molecular Function 2026

Set type: genes annotated to a Gene Ontology molecular function
Resource: http://www.geneontology.org/

Genes (19):
- CPEB2 (cytoplasmic polyadenylation element binding protein 2)
- CPSF6 (cleavage and polyadenylation specific factor 6)
- DHX33 (DEAH-box helicase 33)
- EIF6 (eukaryotic translation initiation factor 6)
- GTPBP10 (GTP binding protein 10)
- GTPBP6 (GTP binding protein 6)
- LTN1 (listerin E3 ubiquitin protein ligase 1)
- MALSU1 (mitochondrial assembly of ribosomal large subunit 1)
- MIEF1 (mitochondrial elongation factor 1)
- MPV17L2 (MPV17 mitochondrial inner membrane protein like 2)
- MRRF (mitochondrial ribosome recycling factor)
- MTRES1 (mitochondrial transcription rescue factor 1)
- MTRFR (mitochondrial translation release factor in rescue)
- NDUFAB1 (NADH:ubiquinone oxidoreductase subunit AB1)
- NEMF (nuclear export mediator factor)
- NMD3 (NMD3 ribosome export adaptor)
- NPM1 (nucleophosmin 1)
- RBM3 (RNA binding motif protein 3)
- ZNF574 (zinc finger protein 574)
